Organism: Danio rerio
Source: Gene Ontology annotations
Aspect: biological process
Evidence codes: IBA biological aspect of ancestor

Genes annotated directly (2):
- pphln1 (periphilin 1): involved in, IBA
- tasorb (transcription activation suppressor b): involved in, IBA

GO term: protein localization to heterochromatin
Any process in which a protein is transported to, or maintained at, a part of a chromosome that is organized into heterochromatin.
Identifier: GO:0097355
Synonyms: protein localisation to heterochromatin
Parent terms: is a protein localization to chromatin
